Organism: Homo sapiens
Source: Enrichr library Rare Diseases AutoRIF Gene Lists
Set type: genes associated with a disease
Resource: https://amp.pharm.mssm.edu/geneshot/

Genes (110):
MGMT, TNF, CCNB1, SLN, TFG, MVD, REN, CAD, KIT, PDCD4, MDM2, CYP1A1, IL10, BCL2L1, CDK4, MLH1, VCP, OSCAR, HIF1A, POLE, CCK, C2, ILK, BIRC5, LGALS3,
BRAF, GAL, NUCLEOLIN, NME1, BCL2, PTGS2, NODAL, MKI67, SRC, XIAP, BCR, CYP2E1, CDH1, RELA, PRC1, SKP2, TG, ARC, ACE, ANG, CXCR4, CTNNB1, VIP, GP5, MMP9,
TERT, GSTT1, CKAP4, CCNE1, RHO, ERCC1, CDKN1B, STRAP, CASP8, STAT3, PTEN, TGFB1, POR, CD34, XRCC1, VEGFC, VEGFA, PCNA, ERCC2, APC, NOTCH1, ATM, AGA, ABO, EGFR,
SOX2, FOXP3, HP, CASP3, FAS, PTS, PROM1, GSTM1, CD83, CD68, CDKN1A, CDK2, RET, PARK7, MYC, BMI1, CTTN, ALDH2, GAN, MMP2, CCND1, TP53, ERBB2, GALE, BAD,
BAX, CD4, CA9, ABCG2, CDKN2A, MTOR, FADD, PTH, ABCB1, CD44

Gene list: Laryngeal cancer
